# glutamyl-tRNA aminoacylation

Organism: Macaca mulatta
Source: Gene Ontology annotations
Aspect: biological process
Evidence codes: IEA electronic annotation

The process of coupling glutamate to glutamyl-tRNA, catalyzed by glutamyl-tRNA synthetase. The glutamyl-tRNA synthetase is a class-I synthetase. The activated amino acid is transferred to the 2'-OH group of a glutamic acid-accetping tRNA. The 2'-O-aminoacyl-tRNA will ultimately migrate to the 3' position via transesterification.

Genes annotated directly (2):
- EARS2 (glutamyl-tRNA synthetase 2, mitochondrial): involved in, IEA
- EPRS1 (glutamyl-prolyl-tRNA synthetase 1): involved in, IEA

Identifier: GO:0006424
Parent terms: is a tRNA aminoacylation for protein translation
